Cell type: Fibroblast, Capillary
Species: Homo sapiens
Database: CellMarker 2.0
Cell Ontology: CL:0000057
Papers: Mapping the developing human cardiac endothelium at single cell resolution identifies MECOM as a regulator of arteriovenous gene expression. Cardiovascular research 2022 (PMID 35212715)
Tissue: Capillary
Condition: normal

Marker genes (2):
- MYH11 (myosin heavy chain 11): experiment (PMID 35212715)
- ACTA2 (actin alpha 2, smooth muscle): experiment (PMID 35212715)
